Organism: Mus musculus
Source: miEAA, miRWalk GO mature

microRNAs (104):
- mmu-miR-541-5p
- mmu-miR-2861
- mmu-miR-494-3p
- mmu-miR-183-5p
- mmu-miR-126a-5p
- mmu-miR-758-3p
- mmu-miR-24-3p
- mmu-miR-190a-5p
- mmu-miR-181b-5p
- mmu-miR-101a-3p
- mmu-miR-23a-3p
- mmu-miR-126a-3p
- mmu-miR-191-5p
- mmu-miR-200a-3p
- mmu-miR-106b-5p
- mmu-miR-709
- mmu-miR-127-5p
- mmu-miR-223-3p
- mmu-miR-34c-5p
- mmu-miR-148a-3p
- mmu-miR-146a-5p
- mmu-miR-135a-5p
- mmu-miR-127-3p
- mmu-miR-375-3p
- mmu-miR-217-5p
- mmu-miR-31-5p
- mmu-miR-17-5p
- mmu-miR-210-3p
- mmu-miR-204-5p
- mmu-miR-20b-5p
- mmu-miR-136-5p
- mmu-miR-92a-3p
- mmu-miR-511-3p
- mmu-miR-297a-5p
- mmu-miR-106a-5p
- mmu-miR-30d-5p
- mmu-miR-501-3p
- mmu-miR-155-5p
- mmu-miR-211-5p
- mmu-miR-18a-5p
- mmu-miR-19b-3p
- mmu-miR-181a-5p
- mmu-miR-133a-3p
- mmu-miR-455-3p
- mmu-miR-30e-5p
- mmu-miR-125b-5p
- mmu-miR-15a-5p
- mmu-miR-200b-3p
- mmu-miR-429-3p
- mmu-miR-503-5p
- mmu-miR-218-5p
- mmu-miR-1a-3p
- mmu-mir-100
- mmu-miR-134-5p
- mmu-miR-30c-5p
- mmu-miR-370-3p
- mmu-miR-338-3p
- mmu-miR-199b-3p
- mmu-miR-9-5p
- mmu-miR-324-3p
- mmu-miR-96-5p
- mmu-miR-451a
- mmu-miR-145a-5p
- mmu-miR-152-3p
- mmu-miR-34a-5p
- mmu-miR-103-3p
- mmu-miR-122-5p
- mmu-miR-470-5p
- mmu-let-7b-5p
- mmu-miR-33-5p
- mmu-miR-301b-3p
- mmu-miR-221-3p
- mmu-miR-34b-5p
- mmu-miR-29b-3p
- mmu-miR-411-3p
- mmu-mir-137
- mmu-miR-425-5p
- mmu-miR-27a-3p
- mmu-miR-148b-3p
- mmu-miR-22-3p
- mmu-miR-362-5p
- mmu-miR-20a-5p
- mmu-miR-142a-3p
- mmu-miR-205-5p
- mmu-miR-468-3p
- mmu-miR-7b-5p
- mmu-miR-449a-5p
- mmu-miR-143-3p
- mmu-miR-665-3p
- mmu-miR-140-5p
- mmu-miR-222-3p
- mmu-miR-199a-3p
- mmu-miR-141-3p
- mmu-miR-200c-3p
- mmu-miR-340-5p
- mmu-miR-93-5p
- mmu-miR-124-3p
- mmu-miR-27b-3p
- mmu-miR-195a-5p
- mmu-miR-30a-5p
- mmu-miR-483-3p
- mmu-miR-219a-5p
- mmu-miR-26a-5p
- mmu-miR-149-5p

microRNA set: GO0005524 atp binding
